Organism: Homo sapiens
Source: DISEASES (Jensen lab), knowledge channel; confidence from 1 to 5

Genes annotated directly (5):
- APOE (apolipoprotein E): confidence 4, AmyCo; UniProtKB-KW | confidence 5, MedlinePlus
- APP (amyloid beta precursor protein): confidence 4, AmyCo; UniProtKB-KW | confidence 5, MedlinePlus
- CTSD (cathepsin D): confidence 4, AmyCo; UniProtKB-KW
- MAPT (microtubule associated protein tau): confidence 4, AmyCo; UniProtKB-KW | confidence 5, MedlinePlus
- SNCA (synuclein alpha): confidence 4, AmyCo; UniProtKB-KW | confidence 5, MedlinePlus

Genes annotated directly: confidence 4, UniProtKB-KW (12):
- ABCA7 (ATP binding cassette subfamily A member 7)
- ADAM10 (ADAM metallopeptidase domain 10)
- DBN1 (drebrin 1)
- GSK3A (glycogen synthase kinase 3 alpha)
- GSK3B (glycogen synthase kinase 3 beta)
- MRPL39 (mitochondrial ribosomal protein L39)
- PPP5C (protein phosphatase 5 catalytic subunit)
- RALGPS2 (Ral GEF with PH domain and SH3 binding motif 2)
- SORL1 (sortilin related receptor 1)
- TM2D3 (TM2 domain containing 3)
- TREM2 (triggering receptor expressed on myeloid cells 2)
- UNC5C (unc-5 netrin receptor C)

Genes annotated directly: confidence 5, MedlinePlus | confidence 4, UniProtKB-KW (22):
SCO2 LRPPRC NDUFV1 MT-ND1 PDHA1 NDUFS7 POLG COX10 MT-ATP6 COXFA4 COX15 PSEN1 NARS2 TACO1 SDHA MT-ND3 MT-ND5 SURF1 NDUFAF5 MT-ND2 PSEN2 MT-ND6

Genes annotated directly: confidence 5, MedlinePlus (66):
- ABCD1 (ATP binding cassette subfamily D member 1)
- AIFM1 (apoptosis inducing factor mitochondria associated 1)
- BCS1L (BCS1 ubiquinol-cytochrome c reductase complex chaperone)
- BTD (biotinidase)
- CHMP2B (charged multivesicular body protein 2B)
- CYP27B1 (cytochrome P450 family 27 subfamily B member 1)
- DLAT (dihydrolipoamide S-acetyltransferase)
- DLD (dihydrolipoamide dehydrogenase)
- EARS2 (glutamyl-tRNA synthetase 2, mitochondrial)
- ECHS1 (enoyl-CoA hydratase, short chain 1)
- ETHE1 (ETHE1 persulfide dioxygenase)
- FARS2 (phenylalanyl-tRNA synthetase 2, mitochondrial)
- FBXL4 (F-box and leucine rich repeat protein 4)
- FOXRED1 (FAD dependent oxidoreductase domain containing 1)
- GBA1 (glucosylceramidase beta 1)
- GFM1 (G elongation factor mitochondrial 1)
- GFM2 (GTP dependent ribosome recycling factor mitochondrial GFM2)
- GRN (granulin precursor)
- GTPBP3 (GTP binding protein 3, mitochondrial)
- HIBCH (3-hydroxyisobutyryl-CoA hydrolase)
- HLA-DRB1 (major histocompatibility complex, class II, DR beta 1)
- IARS2 (isoleucyl-tRNA synthetase 2, mitochondrial)
- IL2RA (interleukin 2 receptor subunit alpha)
- IL7R (interleukin 7 receptor)
- LIAS (lipoic acid synthetase)
- LIPT1 (lipoyltransferase 1)
- MT-CO3 (mitochondrially encoded cytochrome c oxidase III)
- MT-ND4 (mitochondrially encoded NADH dehydrogenase 4)
- MT-TI (mitochondrially encoded tRNA isoleucine)
- MT-TK (mitochondrially encoded tRNA lysine)
- MT-TL1 (mitochondrially encoded tRNA leucine 1 (UUA/G))
- MT-TV (mitochondrially encoded tRNA valine)
- MT-TW (mitochondrially encoded tRNA tryptophan)
- MTFMT (mitochondrial methionyl-tRNA formyltransferase)
- NDUFA1 (NADH:ubiquinone oxidoreductase subunit A1)
- NDUFA10 (NADH:ubiquinone oxidoreductase subunit A10)
- NDUFA11 (NADH:ubiquinone oxidoreductase subunit A11)
- NDUFA12 (NADH:ubiquinone oxidoreductase subunit A12)
- NDUFA2 (NADH:ubiquinone oxidoreductase subunit A2)
- NDUFA9 (NADH:ubiquinone oxidoreductase subunit A9)
- NDUFAF2 (NADH:ubiquinone oxidoreductase complex assembly factor 2)
- NDUFAF6 (NADH:ubiquinone oxidoreductase complex assembly factor 6)
- NDUFS1 (NADH:ubiquinone oxidoreductase core subunit S1)
- NDUFS2 (NADH:ubiquinone oxidoreductase core subunit S2)
- NDUFS3 (NADH:ubiquinone oxidoreductase core subunit S3)
- NDUFS4 (NADH:ubiquinone oxidoreductase subunit S4)
- NDUFS8 (NADH:ubiquinone oxidoreductase core subunit S8)
- NDUFV2 (NADH:ubiquinone oxidoreductase core subunit V2)
- PDHB (pyruvate dehydrogenase E1 subunit beta)
- PDHX (pyruvate dehydrogenase complex component X)
- PDSS2 (decaprenyl diphosphate synthase subunit 2)
- PET100 (PET100 cytochrome c oxidase chaperone)
- PNPT1 (polyribonucleotide nucleotidyltransferase 1)
- SDHAF1 (succinate dehydrogenase complex assembly factor 1)
- SERAC1 (serine active site containing 1)
- SLC19A3 (solute carrier family 19 member 3)
- SLC25A19 (solute carrier family 25 member 19)
- SNCB (synuclein beta)
- SUCLA2 (succinate-CoA ligase ADP-forming subunit beta)
- SUCLG1 (succinate-CoA ligase GDP/ADP-forming subunit alpha)
- TNFRSF1A (TNF receptor superfamily member 1A)
- TPK1 (thiamin pyrophosphokinase 1)
- TRMU (tRNA mitochondrial 2-thiouridylase)
- TSFM (Ts translation elongation factor, mitochondrial)
- TTC19 (tetratricopeptide repeat domain 19)
- UQCRQ (ubiquinol-cytochrome c reductase complex III subunit VII)

Genes annotated directly: confidence 4, AmyCo (8):
CTSB CST3 SERPINA3 APCS HSPG2 CLU A2M IL6

Term: ICD10:G3
